# synaptonemal structure (GO:0099086)

Organism: Caenorhabditis elegans
Source: WormEnrichr library GO Cellular Component AutoRIF
Set type: genes linked to the term through PubMed papers that mention both

Genes (29):
akir-1, cosa-1, cra-1, dpy-28, gen-1, him-3, him-6, him-8, htp-1, htp-3, hus-1, msh-5, mus-81, mys-1, plk-2, rad-51, sgo-1, smc-3, smo-1, spd-3, spo-11, sun-1, syp-2, syp-3, syp-4,
wapl-1, xpf-1, zhp-3, zip-3
